Organism: Homo sapiens
Source: Harmonizome dataset GeneRIF Biological Term Annotations
Set type: biological term
Association: gene-biological term associations from literature-supported statements describing functions of genes
Measurement: association by literature curation

Genes (21):
- CDKN1C (cyclin dependent kinase inhibitor 1C)
- NR0B2 (nuclear receptor subfamily 0 group B member 2)
- TCF4 (transcription factor 4)
- SOX9 (SRY-box transcription factor 9)
- SMARCA4 (SWI/SNF related BAF chromatin remodeling complex subunit ATPase 4)
- ID2 (inhibitor of DNA binding 2)
- MYOD1 (myogenic differentiation 1)
- CDKN2A (cyclin dependent kinase inhibitor 2A)
- LMO2 (LIM domain only 2)
- CYP2E1 (cytochrome P450 family 2 subfamily E member 1)
- TCF3 (transcription factor 3)
- SCX (scleraxis bHLH transcription factor)
- MAP3K10 (mitogen-activated protein kinase kinase kinase 10)
- KRT18 (keratin 18)
- KRT8 (keratin 8)
- SPI1 (Spi-1 proto-oncogene)
- ID1 (inhibitor of DNA binding 1)
- NTRK2 (neurotrophic receptor tyrosine kinase 2)
- EBF1 (EBF transcription factor 1)
- AICDA (activation induced cytidine deaminase)
- IRF4 (interferon regulatory factor 4)

Gene list: e47
